Organism: Homo sapiens
Source: Probes & Drugs

Targets (11):
- LMNA (lamin A/C): biochemical pActivity 4.95
- FTO (FTO alpha-ketoglutarate dependent dioxygenase): biochemical pActivity 5.86
- TSHR (thyroid stimulating hormone receptor): biochemical pActivity 6.6
- KDM4E (lysine demethylase 4E): biochemical pActivity 4.6
- ALDH1A1 (aldehyde dehydrogenase 1 family member A1): biochemical pActivity 4.55
- NFKB1 (nuclear factor kappa B subunit 1): biochemical pActivity 7.35
- CYP1A2 (cytochrome P450 family 1 subfamily A member 2): biochemical pActivity 5.6
- HSD17B10 (hydroxysteroid 17-beta dehydrogenase 10): biochemical pActivity 4.7
- CYP2D6 (cytochrome P450 family 2 subfamily D member 6 (gene/pseudogene)): biochemical pActivity 4.5
- TDP1 (tyrosyl-DNA phosphodiesterase 1): biochemical pActivity 5.75
- HPGD (15-hydroxyprostaglandin dehydrogenase): biochemical pActivity 4.7

Compound: METIZOLINE
